negative regulation of long-term synaptic depression (GO:1900453)
Rattus norvegicus, miEAA, GO Annotations indirect mature

microRNAs (3):
- rno-miR-150-5p
- rno-miR-342-3p
- rno-miR-290
